12900513-Table4
Homo sapiens, Harmonizome dataset GeneSigDB Published Gene Signatures

Study: PMID:12900513
Link: http://genesigdb.org/genesigdb/signaturedetail.jsp?signatureId=12900513-Table4
Set type: PubMedID
Association: gene-PubMedID associations by PubMedID of publication reporting gene signature
Measurement: association by data aggregation

Genes (18):
- CKMT2 (creatine kinase, mitochondrial 2)
- GRIA2 (glutamate ionotropic receptor AMPA type subunit 2)
- COL4A2 (collagen type IV alpha 2 chain)
- FRY (FRY microtubule binding protein)
- EGR1 (early growth response 1)
- DCT (dopachrome tautomerase)
- PCP4 (Purkinje cell protein 4)
- EDNRA (endothelin receptor type A)
- IGF2 (insulin like growth factor 2)
- ANXA1 (annexin A1)
- JUND (JunD proto-oncogene, AP-1 transcription factor subunit)
- TRMT6 (tRNA methyltransferase 6 non-catalytic subunit)
- PDE8B (phosphodiesterase 8B)
- DUSP1 (dual specificity phosphatase 1)
- CAPN6 (calpain 6)
- DCX (doublecortin)
- PTPRN (protein tyrosine phosphatase receptor type N)
- CCN1 (cellular communication network factor 1)
